Set: DIABETES MELLITUS, TYPE 2, PROTECTION AGAINST
Species: Homo sapiens
Database: Enrichr library DisGeNET
Set type: genes associated with a disease
Resource: https://www.disgenet.org

Genes (10):
- AKT2 (AKT serine/threonine kinase 2)
- HNF1B (HNF1 homeobox B)
- HNF4A (hepatocyte nuclear factor 4 alpha)
- INSR (insulin receptor)
- IRS1 (insulin receptor substrate 1)
- MAPK8IP1 (mitogen-activated protein kinase 8 interacting protein 1)
- NEUROD1 (neuronal differentiation 1)
- PAX4 (paired box 4)
- PPP1R3A (protein phosphatase 1 regulatory subunit 3A)
- SLC2A4 (solute carrier family 2 member 4)
